Organism: Homo sapiens
Source: MSigDB 2026.2.Hs, GO biological process

Members (8):
MIR96, INSIG2, INSIG1, SPRING1, PAQR3, FBXW7, AMFR, ZBTB7B

Set: GOBP_REGULATION_OF_SREBP_SIGNALING_PATHWAY
regulation of SREBP signaling pathway
Exact source: GO:2000638
